Organism: Rattus norvegicus
Source: Rat Genome Database disease ontology annotations
Evidence codes: ISO sequence orthology

Genes annotated directly (27):
- Hif1a (hypoxia inducible factor 1 subunit alpha): ISO from CTD PMID:23065176
- Ins2 (insulin 2): ISO from CTD PMID:27884723
- Polk (DNA polymerase kappa): ISO from CTD PMID:26651356
- Ephx1 (epoxide hydrolase 1): ISO from CTD PMID:22156006
- Tnf (tumor necrosis factor): ISO from CTD PMID:33961948
- Rassf1 (Ras association domain family member 1): ISO from CTD PMID:26410583
- Ppp2r5c (protein phosphatase 2, regulatory subunit B', gamma): ISO from CTD PMID:25772433
- Rad51 (RAD51 recombinase): ISO from CTD PMID:9885240
- Gstt1 (glutathione S-transferase theta 1): ISO from CTD PMID:16702390
- Nfe2l2 (NFE2 like bZIP transcription factor 2): ISO from CTD PMID:27774770
- Xpc (XPC complex subunit, DNA damage recognition and repair factor): ISO from CTD PMID:21216194
- Pon1 (paraoxonase 1): ISO from CTD PMID:26839999
- H2ax (H2A.X variant histone): ISO from CTD PMID:26651356
- Mgmt (O-6-methylguanine-DNA methyltransferase): ISO from CTD PMID:26410583
- Xpa (XPA, DNA damage recognition and repair factor): ISO from CTD PMID:21216194
- Gstm1 (glutathione S-transferase mu 1): ISO from CTD PMID:20951227
- Cdkn2a (cyclin-dependent kinase inhibitor 2A): ISO from CTD PMID:26410583
- Apex1 (apurinic/apyrimidinic endodeoxyribonuclease 1): ISO from CTD PMID:22245109
- Cyp2e1 (cytochrome P450, family 2, subfamily e, polypeptide 1): ISO from CTD PMID:22156006
- Xrcc1 (X-ray repair cross complementing 1): ISO from CTD PMID:20223788
- Ercc4 (ERCC excision repair 4, endonuclease catalytic subunit): ISO from CTD PMID:21216194
- Ppp2r2a (protein phosphatase 2, regulatory subunit B, alpha): ISO from CTD PMID:25772433
- Cyp1a1 (cytochrome P450, family 1, subfamily a, polypeptide 1): ISO from CTD PMID:23138419
- Slc6a3 (solute carrier family 6 member 3): ISO from CTD PMID:20875051
- Epo (erythropoietin): ISO from CTD PMID:30944280
- Ppp2r5e (protein phosphatase 2 regulatory subunit B', epsilon): ISO from CTD PMID:25772433
- As3mt (arsenite methyltransferase): ISO from CTD PMID:24361376

Disease: Micronuclei, Chromosome-Defective
Defective nuclei produced during the TELOPHASE of MITOSIS or MEIOSIS by lagging CHROMOSOMES or chromosome fragments derived from spontaneous or experimentally induced chromosomal structural changes.
Identifier: DOID:9006676
Synonyms: Chromosome-Defective Micronucleus; Genotoxicant Induced Micronuclei; Genotoxicant-Induced Micronucleus
Parent terms: is a Chromosome Aberrations
